Respiratory Distress Syndrome
Homo sapiens, Enrichr library DisGeNET

Set type: genes associated with a disease
Resource: https://www.disgenet.org

Genes (26):
- PLF (Pulmonary function)
- IL6 (interleukin 6)
- NDST1 (N-deacetylase and N-sulfotransferase 1)
- GDNF (glial cell derived neurotrophic factor)
- BRAF (B-Raf proto-oncogene, serine/threonine kinase)
- CCN2 (cellular communication network factor 2)
- FOXA2 (forkhead box A2)
- SFTPC (surfactant protein C)
- ABCC8 (ATP binding cassette subfamily C member 8)
- CYP3A5 (cytochrome P450 family 3 subfamily A member 5)
- ARSD (arylsulfatase D)
- F3 (coagulation factor III, tissue factor)
- CYP3A7 (cytochrome P450 family 3 subfamily A member 7)
- ADCY9 (adenylate cyclase 9)
- ABCA3 (ATP binding cassette subfamily A member 3)
- NKX2-1 (NK2 homeobox 1)
- SFTPB (surfactant protein B)
- SFTPD (surfactant protein D)
- IL10 (interleukin 10)
- SFTPA1 (surfactant protein A1)
- NOS3 (nitric oxide synthase 3)
- RSPH1 (radial spoke head component 1)
- HPGDS (hematopoietic prostaglandin D synthase)
- SFTPA2 (surfactant protein A2)
- NPSR1 (neuropeptide S receptor 1)
- ATF2 (activating transcription factor 2)
